# X-linked hyper IgM syndrome

Organism: Homo sapiens
Source: Rat Genome Database disease ontology annotations
Evidence codes: IAGP association of genotype and phenotype

A hyper IgM syndrome that is characterized by neutropenia and a high rate of gastrointestinal and central nervous system infections and that has material basis in a mutation in the CD40LG gene on chromosome Xq26.3.

Genes annotated directly (1):
- CD40LG (CD40 ligand): IAGP from ClinVar; IAGP from ClinVar PMID:10366125; IAGP from ClinVar PMID:10484640; 26 more

Identifier: DOID:6620
Synonyms: hyper-IgM immunodeficiency syndrome type 1; hyper-IgM syndrome 1; hyper-IgM syndrome type 1; hyperimmunoglobulin M syndrome; immunodeficiency with hyper IgM type 1
Parent terms: is a X-linked recessive disease; is a hyper IgM syndrome
